spinal muscular atrophy with lower extremity predominant 2B
Rattus norvegicus, Alliance of Genome Resources disease annotations

A spinal muscular atrophy with lower extremity predominance that is characterized by decreased fetal movements and are congenital contractures consistent with arthrogryposis multiplex congenita and that has material basis in heterozygous mutation in the BICD2 gene on chromosome 9q22.

Identifier: DOID:0070350
Synonyms: SMALED2B; spinal muscular atrophy, lower extremity-predominant, 2B, autosomal dominant; spinal muscular atrophy, lower extremity-predominant, 2B, prenatal onset, autosomal dominant; spinal muscular atrophy with lower extremity predominance 2B; spinal muscular atrophy with predominant lower extremity 2B
Parent terms: is a spinal muscular atrophy with lower extremity predominant
Evidence codes: IEA electronic annotation

Associated genes (2):
- mt-Nd6 (NADH dehydrogenase 6, mitochondrial): implicated via orthology, IEA based on MT-ND6 (Hsa)
- Bicd2 (BICD cargo adaptor 2): implicated via orthology, IEA based on BICD2 (Hsa)
